# SPI1 (Spi-1 proto-oncogene) (part 7 of 12)

Organism: Homo sapiens
Source: UniBind robust binding sites
Method: ChIP-seq peaks with a well-placed motif match, within 1000 bases of a transcription start site; from most of the collection's experiments

Genes with a site, most supported first, continued:
TMEM230, ENSG00000231961, BMP2, JAG1, ENSG00000212555, SMIM26, ENSG00000284776, ENSG00000243810, ENSG00000280229, NXT1, AL121894.2, RNU6-1257P, ENSG00000226465, TM9SF4, ENSG00000224452, AL121583.1, MAPRE1, ACTL10, MAP1LC3A, ENSG00000234274, BLCAP, TTI1, RPRD1B, SNHG35, Z98752.1,
MYBL2, HNF4A-AS1, AL133520.1, ENSG00000283529, ENSG00000290421, BCAS4, LSM14B, ENSG00000289236, DIDO1, EEF1A2, ENSG00000234159, AL157359.2, APP-DT, SCAF4, AP000290.1, TMEM50B, RNU6-696P, ERG, LINC00114, ENSG00000289445, B3GALT5-AS1, DSCAM-IT1, ENSG00000289322, KRTAP10-8, UBE2G2,
ENSG00000236519, PTTG1IP, ENSG00000289009, ENSG00000288842, ENSG00000234121, HDHD5-AS1, ARL2BPP10, ENSG00000286367, RPL34P35, CLTCL1, ENSG00000287146, UFD1, CDC45, ARVCF, P2RX6, ENSG00000284130, ENSG00000284630, MAPK1, ENSG00000253823, ENSG00000233720, IGLV3-12, ENSG00000253234, LOC124900476, C22orf15, ENSG00000213707,
ENSG00000230051, RNU6-564P, RFPL3, ENSG00000289873, LINC01399, Z82244.2, EP300-AS1, RNU6-495P, A4GALT, Z82214.1, EFCAB6-DT, PHF21B, AL121672.1, MLC1, ARSA, ENSG00000289244, CRBN, ENSG00000275981, ENSG00000272410, ENSG00000225026, ENSG00000249786, KCNH8, OSBPL10, ZNF860, AC018359.1,
RNU6-1301P, GOLGA4, GOLGA4-AS1, ABHD5, TMEM42, MIR564, ENSG00000288724, CCR5, LRRC2, MIR6823, UBA7, AC097637.3, UQCC5, CHDH, IL17RB, SPATA12, DENND6A, DENND6A-DT, SUCLG2-DT, TMF1, ENSG00000270562, RNA5SP136, TMEM183AP5, ENSG00000289069, LINC02042,
CFAP91, ENSG00000285585, SEC22A, MYLK, ENSG00000250174, ROPN1, RNU6-823P, AC130888.1, AC097105.1, CPNE4, FAIM, LINC01391, PXYLP1, ENSG00000228398, RNU1-100P, RPS17P10, PLOD2, GYG1, AC093001.2, ENSG00000240246, GPR171, ENSG00000238755, LINC02877, LINC00880, RNU7-136P,
LINC02067, BCHE, LRRC77P, SEC62, FHL1P1, ENSG00000224426, ENSG00000225552, GAPDHP36, ENSG00000237806, AC131235.3, C3orf70, RTP2, BCL6, LINC02026, AC117469.1, TM4SF19, ENSG00000273331, ENSG00000286870, LMLN, TACC3, TMEM129, POLN, HAUS3, ENSG00000290263, ENSG00000290180,
ADD1, CYTL1, ENSG00000289865, MTND2P31, FGFBP2, ENSG00000249019, ENSG00000280285, SULT1E1, DCK, RASSF6, RCHY1, THAP6, CXCL11, STBD1, ENSG00000289515, SLC66A2P2, AFF1, HERC5, EIF4E, AC019131.1, LRRC37A15P, AC004053.1, GAR1, GAR1-DT, RN7SL275P,
NEUROG2-AS1, TRPC3, AC082650.2, LINC00500, RN7SL382P, HHIP, AC097375.4, AC106865.2, FNIP2, ENSG00000287188, HPGD, ENSG00000251584, LOC100419741, LOC105377557, ENSG00000289139, LINC02436, ENSG00000249003, MIR4636, LOC646012, AC008875.3, AC008808.2, LINC02105, GPX8, ENSG00000233943, LINC02242,
ENSG00000273860, KGD4, RN7SL814P, RNU6ATAC36P, TBCA, MTX3, ZCCHC9, CKMT2-AS1, AC026726.1, ARRDC3, AC010406.1, AC091917.2, REEP5, ENSG00000249433, FEM1C, AC114311.1, ACSL6, TH2LCRR, PPP2CA, ENSG00000164616, SMAD5, ENSG00000275646, ENSG00000277524, KIF20A, CTNNA1-AS1,
PURA, LOC124900193, EIF4EBP3, ENSG00000230789, ENSG00000275871, MIR143, MYOZ3, ENSG00000250309, FAT2, ENSG00000253921, LINC01933, TIMD4, ENSG00000254246, AC134043.2, FABP6, KCNIP1-OT1, ENSG00000253445, ENSG00000249031, SFXN1, OR1X5P, LINC00847, HEIH, GMDS, SERPINB6, GMPR,
MRS2, ALDH5A1, LOC105374981, H2BC8, H2AC8, H3C9P, H4C11, ZNF165, ENSG00000270604, ENSG00000228415, LINC00243, GTF2H4, ENSG00000288473, C6orf15, PRRT1, NOTCH4, AL645941.1, LEMD2, DEF6, SRPK1, ENSG00000287891, PPIL1, BTBD9-AS1, ENSG00000281969, ENSG00000278745,
RPL7L1, CUL9, MIR6780B, ENSG00000279076, ENSG00000216775, ENSG00000224984, LINC00680, LOC101927293, ENSG00000283352, PHF3, ADGRB3, ENSG00000232422, HMGN3, HMGN3-AS1, CEP162, NT5E, SNX14, SNHG5, TUBB3P1, MDN1, LIN28B, RPL37AP3, CEP57L1, LINC02518, ENSG00000289198,
CALHM6, ENSG00000277408, RNF217, RNA5SP217, ENSG00000226149, HBS1L, LOC124901405, PDE7B, MAP3K5, SLC35D3, ENSG00000286452, GRM1, CCDC170, RGS17, ZDHHC14, AL117344.2, AL391863.2, SYNJ2, FNDC1-AS1, FNDC1, RPS6KA2, GPR146, ELFN1, EIF3B, ENSG00000288792,
SDK1, MIR589, CCZ1, USP42, ICA1, ENSG00000229970, ENSG00000244239, SCIN, LOC107986768, ARL4A, LOC101927609, SP8, SP4, CYCS, ENSG00000283618, RPS27P16, AC006027.1, TRPC6P10, STK17A, UBE2D4, ENSG00000290107, C7orf57, VWC2, AC099681.2, ZNF680,
RN7SL43P, RN7SL625P, MIR4651, FAM133B, PON3, ENSG00000290101, SMURF1, ZSCAN21, TAF6, CNPY4, ENSG00000289690, ENSG00000289691, MOSPD3, TFR2, GIGYF1, TRIM56, CUX1, ING3, AASS, PRRT4, CPA4, MKLN1, MKLN1-AS, AC083862.2, LUC7L2,
ENSG00000285904, CLEC5A, TRBV5-4, TRBV7-5, TRBV12-4, AC245427.2, EPHA1, ENSG00000214035, EZH2, ZNF783, LOC124900247, RBM33, RNF32, MNX1, ENSG00000223508, MCPH1, MCPH1-DT, RN7SL293P, FDFT1, AC011586.1, ENSG00000253496, ZDHHC2, PDGFRL, LOC105379311, ENSG00000253125,
RBPMS, NRG1, MAK16, AC084024.3, STAR, AC108863.2, KAT6A, AC090739.1, ENSG00000253186, ENSG00000253195, LOC100420532, RNU6-295P, AC013701.2, ENSG00000248578, GGH, LOC105375875, MYBL1, TERF1, STMN2, CPNE3, DECR1, LOC105375635, RUNX1T1, RPL6P23, CCNE2,
ERICH5, RNU6-914P, AP000426.1, NCALD, FZD6, LOC105369147, ENSG00000253228, ENSG00000248050, AC055788.1, RAD21, RAD21-AS1, MIR3610, SAMD12, ENSG00000281641, AC100872.2, ZHX1, NTAQ1, RNF139-DT, AC011257.1, ENSG00000253266, AC100803.3, JRK, ENSG00000181135, MROH1, AC084125.1,
PGM5P3-AS1, AL513412.1, PTPRD-AS1, ZDHHC21, AL391834.3, IFNA14, IFNA13, RPL36AP34, RN7SKP114, MYORG, LOC101926948, AL133410.1, CCIN, MIR4475, POLR1E, SLC25A51, ENSG00000284471, PTAR1, KIF27, C9orf153, LINC02834, ENSG00000219928, SUSD3, AL161729.2, NIPSNAP3A,
FKTN, FKTN-AS1, RPS15AP27, ECPAS, HSDL2, C9orf43, COL27A1, AKNA, TNC, CDK5RAP2, CUTALP, AL162424.1, MAPKAP1, TTC16, PTRH1, RNA5SP296, ENSG00000234705, ZER1, TBC1D13, CRAT, GPRACR, LOC128092248, AL445645.1, SURF6, STKLD1,
CAMSAP1, UAP1L1, CYSRT1, ENSG00000228572, ENSG00000289620, ARHGAP6, ENSG00000289959, CA5B, CTPS2, ENSG00000236187, MBTPS2, ENSG00000289708, AC115618.2, ENSG00000279528, RNU6-722P, ENSG00000280116, ENSG00000289245, FAM156A, KANTR, KDM5C, MAGED2, FOXR2, ENSG00000230105, NBDY, EDA2R,
KIF4A, PDZD11, FOXO4, CITED1, RPS6KA6, ENSG00000230956, TMEM35A, ENSG00000223546, RADX, PAK3, AMOT, LONRF3, UBE2A, MEMO1P4, ZNF75D, ZNF449, ATP11C, ENSG00000233548, TMEM185A, MAMLD1, DKC1, ENSG00000229237, RPS4Y1, AC006040.1, FAM87B,
ENSG00000290784, MRPL20-AS1, VWA1, LINC01770, LOC124903824, PRDM16-DT, CAMTA1, PGD, TNFRSF1B, MIR7846, ENSG00000291077, IFFO2, MRTO4, EMC1, PLA2G2C, FAM43B, ENSG00000236216, RNU6-514P, E2F2, STPG1, RHD, TMEM50A, ZNF593, ZPLD2P, AL512408.1,
ENSG00000231207, PPP1R8, ENSG00000286433, SMPDL3B, AL353622.2, RN7SL371P, FABP3, CLSPN-AS1, ZC3H12A, LITATS1, CDCA8, AL354702.2, ENSG00000235549, RNA5SP44, MIR30E, TIE1, HYI, HYI-AS1, ARTN, CCDC24, PLK3, UROD, AC099677.4, MIR4422, ENSG00000284686,
AL592431.1, L1TD1, CTH, PTGER3, PIGK, ENSG00000289212, GIPC2, IFI44L, C1orf52, COL24A1, GBP1, HFM1, MIR378G, ENSG00000228504, ENSG00000230434, SLC71A1, ENSG00000288826, ENSG00000289612, STXBP3, WDR47, RBM15, RBM15-AS1, AL360270.3, CTTNBP2NL, CASQ2,
NHLH2, TENT5C, RNVU1-19, AC253572.2, ACP6, TARS2, RPS27AP6, NPR1, CREB3L4, SNORA58B, GBA1LP, CLK2, FDPS, NES, OR10K1, CD48, FMO8P, KIFAP3, MRPS14, ENSG00000213058, XPR1, RNA5SP70, AL161734.2, ENSG00000231684, AL354953.1,
ENSG00000289581, NEK7, NR5A2, MROH3P, KIF21B, AL358473.1, CSRP1, MIR1231, UBE2T, LOC124900426, CYB5R1, FMOD, ENSG00000285417, CR2, IRF6, ENSG00000289700, ENSG00000233626, AC092803.1, AC092803.4, GPATCH2, SPATA17, SPATA17-AS1, EPRS1, IARS2, LINC02257,
TLR5, LOC124904522, WDR26, NTPCR, PCNX2, ENSG00000251508, KCNK1, MIR4427, RN7SKP12, AKT3, RNU6-947P, ENSG00000232793, ENSG00000289994, ENSG00000288755, AC022535.1, LINC00707, ENSG00000285988, ENSG00000230121, LINC00710, DHTKD1, ENSG00000252438, ENSG00000234961, AL158211.2, ENSG00000289350, RN7SKP132,
LINC00837, AL359546.1, RNU6-794P, RPL23AP61, BMS1P1, AC035139.2, AL138760.1, TMEM26-AS1, LOC124902436, AC022387.2, MRPL35P2, LOC124902444, VSIR, DNAJC9, PPP3CB-AS1, AP3M1, RNU6-673P, ENSG00000234382, ENSG00000226659, AC069540.2, AL844892.2, ENSG00000289952, TNKS2-DT, TNKS2, FGFBP3,
PDLIM1, SFRP5, ENSG00000288844, CUEDC2, SH3PXD2A, ENSG00000229466, LINC02661, HABP2, ENSG00000234393, NHLRC2, DCLRE1A, CCDC186, MIR2110, LINC02930, IKZF5, EEF1AKMT2, ENSG00000258539, ENSG00000283141, ENSG00000279982, PGGHG, AC136475.3, AC136475.4, AC137894.3, LOC124906938, DEAF1,
TMEM80, PANO1, CRACR2B, CD151, IFITM10, ASCL2, OSBPL5, OR52K2, AC107884.2, NRIP3-DT, ENSG00000255463, AC011092.3, IRAG1-AS1, ENSG00000289976, TEAD1, CYP2R1, AC009869.1, C11orf58, PIK3C2A, LDHA, UEVLD, PRMT3, ENSG00000171714, MUC15, ENSG00000271332,
DNAJC24, ELP4, IMMP1L, ENSG00000281880, ENSG00000254537, ENSG00000284969, FBXO3, MIR129-2, CD82-AS1, PRDM11, AC044839.2, MDK, PTPMT1, APLNR, P2RX3, LOC100420019, GLYATL2, LINC02733, RNU6-118P, PLAAT5, PLAAT4, ATL3, RCOR2, NAA40, ENSG00000289058,
ENSG00000278217, SCYL1, ZNRD2, ENSG00000260233, DRAP1, C11orf68, CD248, ENSG00000256349, BBS1, RCE1, SYT12, RAD9A, NUDT8, ENSG00000254610, ENSG00000290995, LINC02953, AP000439.3, RNF121, XNDC1N, XNDC1N-ZNF705EP-ALG1L9P, ENSG00000256148, UCP3, ENSG00000280269, SLCO2B1, MOGAT2,
AP003680.1, DDIAS, RNU6-1135P, RAB38, ENSG00000280430, ENSG00000233737, ENSG00000245552, ENSG00000255502, CASP4LP, DDX10, FDX1, LAYN, DLAT, TTC12, TTC12-DT, USP28, LNC-RHL1, MIR4492, SLC37A4, HYOU1, RNF26, USP2, ENSG00000290668, RPUSD4, SIRAL1,
ENSG00000289093, KCNJ5, ZNF123P, NTM, AP003062.2, TULP3, ENSG00000236908, AC006063.1, LINC02443, ANO2, PLEKHG6, AC005840.2, C12orf57, U47924.2, CLSTN3, ENSG00000284327, ENSG00000284591, FOXJ2, AC006581.2, LINC00612, A2M-AS1, MANSC1, DDX47, RPL13AP20, H4C16,
ENSG00000250166, C2CD5, LINC02955, LOC124902897, DDX11, DDX11-AS1, FLJ13224, LOC100419293, MESDP1, AC008083.3, AC008083.2, RAPGEF3, CCDC184, OR11M1P, ENSG00000257954, RNU6-238P, EIF4B, SPRYD3, OR6C68, DGKA, MYL6B, MYO1A, SHMT2, DTX3, ENSG00000257921,
ATP23, AC026124.2, CAND1, ENSG00000257336, CPSF6, RAB3IP, RAB3IP-DT, ENSG00000257302, LGR5, TBC1D15, ENSG00000257497, KRR1, ALX1, AC010201.1, AMDHD1, AC007656.1, RMST, RNU4-41P, RPL9P24, AC068643.1, ABTB3, ENSG00000289344, ENSG00000258072, ENSG00000257129, LOC196469,
SSH1, ATXN2, RPL7AP60, RPS15AP32, DDX54, ENSG00000257359, TBX3-AS1, GCN1, POP5, ACADS, TMEM120B, DIABLO, ENSG00000178882, AACS, ENSG00000279581, ENSG00000255933, MPHOSPH8, ENSG00000279550, AL159978.1, GTF3A, FLT1, ENSG00000279393, ENSG00000236258, LINC00297, RLIMP1,
ENSG00000229473, ENSG00000230731, SMARCE1P5, LRRC63, SUCLA2-AS1, ATP7B, LOC101929657, MRPS31P5, PCDH9, RN7SL761P, RPL21P109, AL353660.1, SRGNP1, ENSG00000285699, ABCC4, ENSG00000271437, ENSG00000224418, AL136526.1, POGLUT2, BIVM-ERCC5, ENSG00000230156, NAXD, ANKRD10, TMEM255B, SNORA79B,
RPS26P9, RNASE7, AL161668.1, TRAV5, TRAV8-3, ENSG00000259068, TRAJ50, TRAJ46, TRAJ45, TRAJ44, PRMT5-DT, SDR39U1, ENSG00000258744, CMA1, AL161663.2, EIF4A1P12, AL121852.1, SLC25A21, SLC25A21-AS1, ENSG00000258387, ENSG00000258711, ENSG00000258537, RTRAF, ENSG00000258776, ACTR10,
CCDC175, SIX4, HIF1A-AS3, SGPP1, GPX2, RAB15, ENSG00000214759, ENSG00000258796, PIGH, SLC10A1, ENSG00000259079, DPF3, BBOF1, ACYP1, ZC2HC1C, ENSG00000259687, RNA5SP387, ENSG00000280494, TGFB3, CIPC, ENSG00000259164, SPATA7, AL133240.1, SERPINA9, LINC02292,
LINC02325, ENSG00000289278, AL583810.3, BTBD6, IGHV3-6, IGHV7-81, CYFIP1, UBE3A, ULK4P1, AC087516.1, CDIN1, THBS1, AC013356.3, RTF1, LTK, RPAP1, EHD4-AS1, SERF2, ENSG00000262560, AC051619.6, AC090527.1, AC084756.1, ENSG00000259712, AC023906.3, MINDY2-DT,
MYO1E, RORA, DAPK2-AS1, MTFMT, AC013553.3, AC013553.4, PARP16, DIS3L-AS1, SMAD3-AS1, SKOR1-AS1, ENSG00000289525, LOC101929408, TSPAN3, DNAJA4, ADAMTS7, RASGRF1-AS1, MTHFS, ARNT2, CEMIP, MEX3B, ENSG00000228141, ENSG00000260608, HDGFL3, ENSG00000176700, ENSG00000259560,
ENSG00000259699, CRTC3, MAN2A2, RCCD1, AC103996.2, ENSG00000287328, TARS3, ENSG00000226942, RHBDL1, METRN, HAGHL, CCDC78, LOC124903619, SOX8, CEROX1, AC120498.10, FAHD1, ECI1, TBC1D24, MIR3178, PAQR4, LOC124900372, LOC124903629, MEFV, PAM16,
SEC14L5, NAGPA, ENSG00000260338, METTL22, ENSG00000260488, RRN3, ENSG00000260735, AC026401.1, XYLT1, ENSG00000258186, ENSG00000260395, SCNN1G, GGA2, CHP2, AQP8, LOC124903670, SGF29, AC020765.2, AC012645.2, GDPD3, ZNF688, PHKG2, FUS, PYDC1, ENSG00000260746,
ORC6, ABCC11, N4BP1, ENSG00000289119, ENSG00000260249, AC007491.1, AC007495.1, ENSG00000205360, ENSG00000259923, MT1X, ENSG00000259827, NLRC5, GINS3, AC009118.2, LOC105371296, BEAN1, NAE1, AC044802.2, TRADD, FBXL8, ZDHHC1, AC027682.4, CARMIL2, RNU6-898P, ENSG00000260371,
NFAT5, MIR1538, NQO1, NQO1-DT, PDXDC2P-NPIPB14P, PDXDC2P, ENSG00000290709, HCCAT5, AC116667.2, ENSG00000239763, PCHILR, BCAR1, RNU6-758P, VAT1L, AC092376.1, MAF, ENSG00000279476, MTCYBP28, MBTPS1, ENSG00000260018, MEAK7, AC025280.1, CLMB, ZFPM1, IL17C,
CTU2, ENSG00000205018, RNU6-430P, ZNF276, DBNDD1, DRC4, GEMIN4, NXN, TLCD2, ENSG00000262791, ENSG00000279340, ENSG00000262903, RPL21P125, ENSG00000262099, C17orf100, TEKT1, AC003688.2, ACAP1, TNK1, ENSG00000262492, ENSG00000289984, RPL21P122, RPL23AP76, ENSG00000179277, ENSG00000265401,
ENSG00000230865, RASD1, AC087164.1, LINC02076, ALDH3A1, SPECC1-DT, ENSG00000264874, AC104564.3, BLMH, MIR4724, ENSG00000265293, CCL8, ENSG00000286030, AP2B1, CCL3, ZNHIT3, MIR4734, AC006449.6, RDM1P5, CACNB1, AC005288.1, KRTAP4-5, C17orf113, CAVIN1, CCR10,
FAM215A, PPY, ENSG00000288877, ENSG00000267750, PLCD3, ACBD4, SPATA32, PLEKHM1, ENSG00000291209, OSBPL7, SKAP1-AS2, MIR10A, HOXB9, HOXB-AS4, CALCOCO2, LOC105371824, AC091062.1, TOM1L1, LOC100996660, AC025048.7, LINC01999, PRR29, AC005803.1, ARHGAP27P1-BPTFP1-KPNA2P3, MIR6080,
ENSG00000289587, LINC01152, ENSG00000266501, COG1, GPRC5C, ENSG00000270993, SPHK1, RHBDF2, AC022966.2, ENSG00000289913, PDE6G, SLC25A10, AC145207.2, FASN, AC087222.1, QTGAL, TYMS, DLGAP1-AS5, L3MBTL4, AP001033.3, ENSG00000263627, RNA5SP450, AP001029.1, NPC1, IMPACT,
DSG2-AS1, AC017100.1, AC104985.1, ENSG00000280406, ENSG00000267583, MIR924HG, LINC01902, ENSG00000279354, CTIF, LIPG, AC105227.1, AC090340.1, FECH, ZNF532, TNFRSF11A, AC090415.2, TSHZ1, HSBP1L1, AC004156.1, MISP, R3HDM4, KISS1R, FAM174C, REEP6, ADAMTSL5,
BTBD2, ENSG00000275468, MKNK2, ENSG00000266989, SAFB2, SAFB, ENSG00000289543, ENSG00000284490, TNFSF9, AC008760.2, RETN, ENSG00000289255, RPL23AP78, SLC44A2, ENSG00000267082, ECSIT, ZNF844, ENSG00000248406, GET3, MIR5684, LOC124904642, ENSG00000279198, CIB3, EPS15L1, ENSG00000289330,
BST2, BISPR, ISYNA1, HOMER3, SLC25A42, MIR640, ZNF90, ENSG00000267383, ZNF826P, ZNF737, ENSG00000289297, LOC105372321, AC092279.1, ERVE-5, LOC100420587, AC007795.1, ZNF792, LOC124904701, FXYD1, PMIS2, HAUS5, HAUS5-DT, ENSG00000266973, ZNF382, ZNF568,
ZNF540, ZNF571, ACTN4, ENSG00000288919, VN1R96P, ZNF526, TMEM145, CEACAM1, LYPD5, MIR4531, ENSG00000279407, ENSG00000269148, PNMA8C, TMEM160, BBC3, SELENOW, KCNJ14, PNKP, AC008655.2, SPIB, C19orf81, C19orf48P, SNORD88C, RPL7P51, SPACA6,
ZNF480, AC010320.3, ZNF880, ZNF468, ZNF845, ZNF813, PRKCG, LENG9, ENSG00000235181, ENSG00000243494, DNAAF3-AS1, DNAAF3, LOC124904795, SYT5, ISOC2, ENSG00000279063, ZNF628, ENSG00000269859, VN1R106P, ZNF324B, CHMP2A, ENSG00000289608, AC092687.1, RHOB, ENSG00000290108,
LINC01884, ENSG00000235497, EFR3B, ENSG00000217643, RAB10, KHK, LTBP1, AC007390.2, PRKD3-DT, PIRAT1, ATL2, ASS1P2, ENSG00000289082, LINC01819, AC010883.1, SRBD1, AC007100.1, ENSG00000237522, DEMA1, ENSG00000229831, FAM161A, B3GNT2, LOC105374768, LINC02579, SERTAD2,
CEP68, LINC03050, ENSG00000226819, TIA1, TGFA-IT1, LINC01143, AC007881.4, NOTO, TPRKB, DGUOK-AS1, ENSG00000257800, DOK1, SEMA4F, LOC102724497, GCFC2, AC005034.6, CD8A, MIR4780, ENSG00000238029, IL18R1, FHL2, MIR4435-2, ENSG00000234997, ENSG00000287165, WASH2P,
MARCO, ENSG00000259094, RPL17P15, MTATP6P26, NIFK, ENSG00000286481, LOC105373593, ZFP91P1, SAP130, ENSG00000289374, LINC01911, LYPD6, RPRM, TBR1, AC019197.1, AC009495.3, RNU7-148P, B3GALT1-AS1, STK39, NOSTRIN, ENSG00000234061, ENSG00000230104, RNU6-5P, HOXD8, ENSG00000287149,
CALCRL, SLC40A1, STAT1, CCDC150, ENSG00000282836, AC004464.1, ALS2, ICOS, INO80D, CMKLR2, ENSG00000229647, MIR6809, AC009974.2, ANKZF1, DNAJB2, AC114803.1, PTPRN, AC079834.2, FAM124B, LOC124907995, DIS3L2, ENSG00000204121, HJURP, LRRFIP1, ILKAP,
TWIST2, TBC1D20, SIRPG-AS1, TGM3, NOP56, MIR1292, MRPS26, ENSG00000288577, ADISSP, ENSG00000274949, PRNP, AL121757.3, AL354824.1, ISM1, EEF1A1P34, RALGAPA2, LLPHP1, LINC00237, ENSG00000278041, FOXA2, HM13-AS1, DYNLRB1, RALGAPB, SLPI, AL021578.1,
AL031666.3, LINC00494, AL391097.2, PFDN4, PRELID3B, LAMA5, SLCO4A1, SLCO4A1-AS1, GID8, HAR1B, LIME1, RNU1-134P, MIR647, AL121581.2, AP003900.1, LOC105377134, ABCC13, LINC01549, BTG3, BTG3-AS1, AP000477.2, ENSG00000229007, OLIG1, AP000282.1, ENSG00000234703,
AP001437.1, AP001437.2, ENSG00000231231, ENSG00000228318, ENSG00000227702, AP001619.1, PRDM15, C2CD2, ZBTB21, LINC01671, AATBC, ENSG00000289546, BX322557.1, COL6A1, ENSG00000290931, TMEM121B, LINC01664, HIRA, MRPL40, UFD1-AS1, C22orf39, CRKL, THAP7, THAP7-AS1, UBE2L3,
YPEL1, ENSG00000254308, IGLV7-46, ENSG00000232603, ENSG00000253329, ENSG00000253822, ENSG00000253546, IGLV4-3, SPECC1L, ENSG00000215464, SPECC1L-ADORA2A, LRP5L, MYO18B, Z93930.2, ZNRF3, NIPSNAP1, NF2, ENSG00000289846, TBC1D10A, SF3A1, CCDC157, AC004832.4, TCN2, AC004542.2, YWHAH-AS1,
AL022334.2, APOL1, IL2RB, CARD10, TRIOBP, MICALL1, Z98749.1, ENTHD1, ST13, POLR3H, TNFRSF13C, EFCAB6, ENSG00000279933, LINC01656, ZBED4, DENND6B, AC022382.2, JAGN1, TATDN2, AC090945.1, AC090953.2, DPH3, OXNAD1, NPM1P23, ENSG00000224822,
RNA5SP126, TGFBR2, H3P11, GPD1L, DYNC1LI1, AC011816.2, ACAA1, ZNF621, EEF1GP3, AC009743.1, MRPS31P1, ENSG00000285539, ENSG00000234617, ZNF660, EXOSC7, LARS2, SCAP, ZNF589, ENSG00000228350, AC141002.1, QARS1, USP19, GPX1, MIR5193, LINC03143,
NPRL2, CYB561D2, ENSG00000272104, SEMA3G, SNORD19, SNORD19B, RN7SL863P, EOGT, ENSG00000244513, LINC02050, LOC105377198, AC117473.1, ENSG00000285635, TOMM70, LNP1, AC106712.1, MORC1-AS1, DIMT1P1, TAGLN3, LOLI1, ZBTB20-AS4, AC092468.1, B4GALT4, CD80, NR1I2,
STXBP5L, AC072026.2, PARP15, PDIA5, RNU6-230P, SLC12A8, ENSG00000229048, ENSG00000239804, GATA2, PLXND1, TRH, AC080128.2, RPL31P23, PIK3CB, AC117383.1, LRRC78P, RNF7, ENSG00000285558, TRPC1, AC072028.1, RPL8P3, PLSCR2, ZIC4, WWTR1, ENSG00000182000,
TMEM183BP, SELENOT, LINC02029, RARRES1, B3GALNT1, ENSG00000244039, RNU6-315P, AC068759.1, NLGN1, ENSG00000270321, RPL4P4, NMRAL2P, RPL39L, ENSG00000225742, DYNLT2B, TM4SF19-AS1, ENSG00000272741, DLG1-AS1, ENSG00000272989, FGFRL1, CTBP1-DT, UVSSA, SLBP, NELFA, AL645924.1,
BLOC1S4, RAB28, FBXL5, FAM184B, ENSG00000289849, ENSG00000279386, TBC1D1, ENSG00000231160, LINC02265, RNU7-74P, PAICS, PPAT, CHAER1, AC069307.1, IGFBP7-AS1, AC097501.1, ENSG00000284695, ENAM, RNU6-784P, COX18, CXCL3, USO1, FAM47E, ENSG00000233860, AC073840.1,
AC021192.1, RNU6-907P, PDLIM5, TSPAN5, ADH1C, RNU6-462P, ENSG00000250485, ENSG00000251464, SYNPO2, KIAA1191P1, QRFPR, PLK4, PES1P1, AC015631.1, AC109927.2, MGST2, ENSG00000290022, ENSG00000249806, GUSBP5, ENSG00000248745, PRMT9, AC112242.2, MIR3140, AC098679.1, NAF1,
SH3RF1, GALNTL6, AC093840.2, ENSG00000249096, MIR3945, LINC02514, AC122138.1, LINC01262, ENSG00000288549, ENSG00000249808, LINC02226, MIR4458HG, AC091965.1, LOC100419318, ENSG00000279635, LINC02212, ENSG00000250106, ENSG00000251548, BASP1, CDH12, CARD6, ENSG00000286656, ENSG00000289206, ENSG00000251131, CCL28,
MRPS30-DT, EMB, ARL15, ENSG00000288957, IL31RA, RNU6-299P, ENSG00000276233, ENSG00000279985, RPL35AP14, ENSG00000229666, OCLN, BDP1, RPS23, VCAN, RN7SKP34, ENSG00000289462, RN7SKP57, LOC105379130, LOC124901048, TUBAP15, LOX, ZNF474, ENSG00000247311, ENSG00000240058, PRRC1,
LOC402229, ENSG00000250409, ENSG00000270177, XTBD1, CAMLG, PFDN1, DND1, AC005618.1, PCDHGA4, DIAPH1-AS1, ENSG00000289306, PPP2R2B, LOC100288484, SPINK6, PPARGC1B, ANXA6, AC008641.1, RNU6-260P, AC091979.2, ENSG00000279204, ENSG00000253858, MIR3912, LINC01411, MSANTD5, FLT4,
RACK1, SNORD95, DUSP22, ENSG00000287265, FOXC1, LINC01011, ENSG00000216307, ENSG00000237716, PPP1R3G, ENSG00000279368, AL031123.2, EEF1E1, ENSG00000265818, ENSG00000234261, ENSG00000274212, ENSG00000287483, RNU6-141P, ENSG00000220748, LOC124900220, SLC17A4, H1-2, H2BC4, H2BC5, H1-3, HCG11,
GPR89P, ENSG00000217862, OR2B6, LOC124901506, ENSG00000176933, ABCF1, DHX16, ENSG00000233529, HSPA1A, HSPA1L, HSPA1B, ENSG00000289829, MIR6833, AL645941.3, PFDN6, WDR46, MIR6834, BAK1, ENSG00000286550, PPARD, RPL10A, LINC03135, MAPK13, RNF8, TREM1,
KLC4, DLK2, RN7SKP116, IL17A, ENSG00000220377, ENSG00000288014, LRRC1-DT, LRRC1, ENSG00000218048, PTP4A1, AL135905.1, LOC128125822, RNA5SP208, COL19A1, ENSG00000219669, KCNQ5, ENSG00000220730, LOC100421093, SNORD50B, ENSG00000289178, MIR2113, ASCC3, ENSG00000260000, LIN28B-AS1, ENSG00000290011,
ARMC2, ENSG00000229276, ENSG00000234117, AL137009.1, ENSG00000218725, RPL21P67, RPL15P9, MIR3662, PDE7B-AS1, IFNGR1, ENSG00000230533, LOC100129844, ENSG00000216475, RNU7-3P, MTRES1P1, AL355297.2, ENSG00000218596, LOC124901449, HNRNPH1P1, LOC101929297, FRMD1, AL354892.2, AL078605.1, LINC03014, LINC03015,
MAFK, AMZ1, SDK1-AS1, RNF216, VWDE, AHR, ENSG00000283321, AC006482.1, AC003986.2, ENSG00000290069, RNU7-143P, FAM221A, AC006026.3, ENSG00000290106, HOXA10-HOXA9, ENSG00000235669, CRHR2, DPY19L1, ENSG00000287249, AC006960.2, EPDR1, TRGV5P, SUGCT, LINC01448, PSMA2,
MRPL32, ENSG00000256646, URGCP, URGCP-MRPS24, RPL32P18, ENSG00000225507, RPL7L1P2, ENSG00000280890, ENSG00000224971, LINC00174, LINC03011, KCTD7, ENSG00000284461, ENSG00000289177, GTF2IRD1P1, RPL31P38, CALN1, BUD23, DNAJC30, ENSG00000233980, LOC101927269, TECPR1, CYP3A5, MBLAC1, AC073842.2,
ENSG00000184414, ENSG00000289886, POP7, MUC3A, ENSG00000289613, DNAJC2, EFCAB10, RNA5SP236, ENSG00000243193, CAV2-DT, ENSG00000235945, RNA5SP239, ANKRD7, ENSG00000234418, AC000123.1, ENSG00000279265, ENSG00000240579, RNA5SP244, RNA5SP245, LINC03008, MEST, ENSG00000223436, SLC35B4, AGBL3, AC078842.1,
NDUFB2, NDUFB2-AS1, TAS2R4, ENSG00000244292, ENSG00000290670, TRBV7-4, ENSG00000231531, FAM131B-AS2, TAS2R62P, NOBOX, RARRES2, ATG9B, ENSG00000241456, PAXIP1, PAXIP1-DT, MNX1-AS2, DYNC2I1, ZNF596, AC004908.2, ERICH1, AGPAT5, ENSG00000249898, DEFB1, DEFA4, DEFA9P,
ENSG00000234120, CLDN23, RNU6-682P, TDH, NEIL2, AC069185.1, LONRF1, MICU3, ENSG00000289225, ENSG00000245281, SH2D4A, LINC03023, DMTN, C8orf58, RHOBTB2-AS1, DPYSL2, RNU6-1276P, AC025871.2, KIF13B, LOC101929470, SARAF, RBPMS-AS1, PPP2CB, PURG, LOC128092250,
RNF122, LOC124902062, AC124067.4, ENSG00000253181, GOT1L1, AC087623.3, ATP6V1G1P2, ENSG00000248347, ENSG00000253817, CEBPD, AC113194.1, BPNT2, LINC03133, AC091173.1, PREX2, LINC03020, EYA1, PKIA, ENSG00000261618, ENSG00000260317, ENSG00000253677, MIOXP1, LRRC69, PLEKHF2, RN7SKP85,
COX6C, AC105328.1, ENSG00000253633, LOC101927245, AC012213.4, ENSG00000255105, RPS6P9, LINC01609, ENSG00000253434, CSMD3, MAL2, HAS2-AS1, LOC124902013, FBXO32, FER1L6-AS2, RNU6-442P, LRATD2, CASC11, KCNQ3, SLA, AC105180.1, TSNARE1, MROH6, MAF1, ADCK5,
FOXH1, ZNF251, ENSG00000255530, RFX3, ENSG00000232104, ENSG00000288963, GLDC, AL135923.1, AL135790.1, AKAP8P1, ENSG00000279489, SPATA31G1, CIMIP2B, RNU6-677P, DCAF10, SHB, RORB, AL772337.2, ROR2, AL133477.3, SEC61B, ABCA1, ENSG00000234323, ELP1, ABITRAM,
PALM2AKAP2, DNAJC25, DNAJC25-GNG10, LRRC37A5P, KIAA1958, ENSG00000271631, ENSG00000237073, ASTN2-AS1, LOC101928797, GPR21, PPP6C, HSPA5, GARNL3, AL445222.1, PIP5KL1, LCN2, TRUB2, COQ4, SLC27A4, GLE1, POMT1, RAPGEF1, OLFM1, KCNT1, ENSG00000238058,
ENSG00000224662, CCDC183-AS1, PTGDS, ENSG00000284341, ENSG00000236394, RNF208, ENSG00000283411, MT-ND5, MT-TL2, GTPBP6, IL3RA, SLC25A6, RAB9A, AC003035.2, RBBP7, YY2, MAGEB1, TAB3, SRPX, MAOA, FUNDC1, KDM6A, UBA1, ENSG00000279155, SYP-AS1,
PPP1R3F, ENSG00000286181, ENSG00000290184, GNL3L, USP51, ENSG00000288739, ENSG00000227486, OPHN1, YIPF6, ENSG00000289038, SLC7A3, PHKA1, TAF9B, GPR174, RNU6-995P, TUSC2P2, TCEAL8, Z69733.1, GNG5B, ENSG00000238188, STK26, SMIM10, RTL8B, MAGEC3, LOC124905237,
PNMA5, RPL10, LAGE3, F8, LINC00278, TTTY14, UBE2J2, INTS11, CPTP, CCNL2, ENSG00000287828, ENSG00000231510, TNFRSF25, KLHL21, ERRFI1, ENSG00000232663, EXOSC10, ENSG00000230337, DISP3, MAD2L2, VPS13D, KAZN, ENSG00000235084, ENSG00000237301, ENSG00000234607,
ENSG00000237276, ENSG00000283234, HTR1D, HNRNPR, RCAN3AS, ENSG00000229162, MRPS6P1, CRYBG2, MIR1976, ENSG00000290123, RAB42, MATN1-AS1, LINC01778, MARCKSL1, BSDC1, FNDC5, TRIM62, DLGAP3, ZMYM4, MAP7D1, RRAGC, RRAGC-DT, COL9A2, GTF2F2P2, SCMH1,
TMEM269, ERI3-IT1, HECTD3, TMEM69, MAST2, ENSG00000290081, RNU4-61P, ENSG00000237130, ACOT11, PCSK9, PLPP3, ENSG00000283445, LOC101926907, LINC02777, RAVER2, RNU6-1031P, LRRC40, AC135803.1, AC092813.2, AC093154.1, ENSG00000249237, DDAH1, AC092807.3, RN7SKP272, ZNF326,
ENSG00000228175, ENSG00000289544, LOC124904219, SLC44A3-AS1, SLC44A3, PLPPR5, AC093157.2, ENSG00000225938, ENSG00000289192, AKNAD1, LAMTOR5, DENND2C, ATP1A1-AS1, LINC01762, NOTCH2P1, RNVU1-4, LINC01145, RNVU1-1, H2BC21, SV2A, MTMR11, RN7SL473P, ENSG00000236713, CERS2, AL589765.7,
RORC, LCE1B, SPRR2G, LORICRIN, SNAPIN, MIR6737, ENSG00000285641, CFAP141, AQP10, ZBTB7B, LOC124904686, MEX3A, RHBG, CRABP2, MIR765, LOC107985211, ENSG00000236731, FCRL3, OR6N1, ENSG00000225670, ACKR1, VSIG8, KCNJ9, DCAF8, DCAF8-DT,
ENSG00000275801, B4GALT3, RRM2P2, DUSP12, LOC124904671, MIR1295A, MIR1295B, DNM3, RNA5SP67, ENSG00000289425, RASAL2-AS1, ENSG00000231905, SOAT1, AL160286.3, AL162431.1, ENSG00000233537, RGS16, NMNAT2, FTH1P25, ENSG00000223847, BRINP3, BRINP3-DT, ENSG00000223396, ELF3, LINC01353,
AL592146.1, AC096675.1, ENSG00000225063, AC244035.2, MAPKAPK2, ENSG00000271680, C1orf116, ENSG00000237074, HSD11B1, RCOR3, RPL23AP18, ENSG00000231529, DEGS1, CNIH3, CNIH3-AS2, AL353689.3, H2AC25, H2BC26, AL117350.1, NUP133, ENSG00000223635, ENSG00000229367, URB2, TSNAX, TSNAX-DT,
TSNAX-DISC1, ENSG00000287856, LINC01745, RPS7P3, RPS15P2, AL355472.2, ENSG00000235674, MIR1537, LYST, MIR4428, PLD5, ENSG00000224727, RPL7AP82, OR11L1, OR2T10, ENSG00000242529, AL355597.1, AL139280.1, ENSG00000233117, MANCR, NET1, ITIH5, TAF3, ENSG00000289920, SEC61A2,
OLAH, AL353576.1, AC069549.2, MIR1915HG, BMI1, ENSG00000279819, OTUD1, AL512603.2, PRTFDC1, AL512598.1, ENSG00000285859, ANKRD26, YME1L1, MASTL, ODAD2, LINC02652, BAMBI, LOC124906892, ENSG00000286694, FZD8, CSGALNACT2, CSGALNACT2-DT, ENSG00000289299, AC068898.1, UBE2D1,
TFAM, TMEM26, CABCOCO1, MYPN, SUPV3L1, LINC02622, SNX19P4, RNU6-883P, ENSG00000233703, CDHR1, ENSG00000280134, LDB3, AL138767.1, PAPSS2, KLLN, MLDHR, LIPM, PANK1-AS1, RPP30, ENSG00000237417, RPS3AP36, ALDH18A1, AL136181.1, GOLGA7B, GOLGA7B-DT,
SCD, NOLC1, SLC68A1, SUFU, MIR1307, CFAP43, SMC3, ADRB1, RNU6-709P, ENSG00000282413, CHST15, EBF3, LINC02870, MIR202HG, MIR202, ENSG00000279672, PIDD1, AP2A2, KRTAP5-4, MIR483, RNU6-878P, OR51A10P, AC022762.2, FHIP1B, CNGA4,
CAVIN3, APBB1, COX6CP5, AKIP1, ENSG00000286959, MICAL2, AC013762.1, PDE3B, ENSG00000255040, NCR3LG1, AC124798.2, SAAL1, ENSG00000255254, MRGPRX4, GAS2, ENSG00000285283, ENSG00000241255, LINC02722, ENSG00000255443, LRRC4C, RN7SKP287, AC116021.1, ENSG00000289990, FOLH1, ENSG00000254457
